cellular_component
Homo sapiens, Gene Ontology annotations

A location, relative to cellular compartments and structures, occupied by a macromolecular machine. There are three types of cellular components described in the gene ontology: (1) the cellular anatomical entity where a gene product carries out a molecular function (e.g., plasma membrane, cytoskeleton) or membrane-enclosed compartments (e.g., mitochondrion); (2) virion components, where viral proteins act, and (3) the stable macromolecular complexes of which gene product are parts (e.g., the clathrin complex).

Identifier: GO:0005575
Synonyms: cell or subcellular entity; cellular component
Child terms with annotated genes: protein-containing complex (6670); cellular anatomical structure (19637)
Aspect: cellular component
Further genes annotated only to more specific terms: 19897
Evidence codes: IEA electronic annotation; ND no data

Genes annotated directly (2):
- MIR105-1 (microRNA 105-1): located in, IEA
- MIR105-2 (microRNA 105-2): located in, IEA

Genes annotated directly: is active in, ND (86):
- ADAM5 (ADAM metallopeptidase domain 5 (pseudogene))
- ADISSP (adipose secreted signaling protein)
- AMZ1 (archaelysin family metallopeptidase 1)
- ANKRD30B (ankyrin repeat domain 30B)
- ANKRD39 (ankyrin repeat domain 39)
- ANKRD40 (ankyrin repeat domain 40)
- ASNSD1 (asparagine synthetase domain containing 1)
- C11orf58 (chromosome 11 open reading frame 58)
- C1orf50 (chromosome 1 open reading frame 50)
- C21orf140 (chromosome 21 open reading frame 140)
- C6orf163 (chromosome 6 open reading frame 163)
- C8orf90 (chromosome 8 open reading frame 90)
- CATR1 (CATR tumorigenicity conversion 1)
- CCM2L (CCM2 like scaffold protein)
- CIMIP7 (ciliary microtubule inner protein 7)
- CRYBG1 (crystallin beta-gamma domain containing 1)
- CTAGE3P (CTAGE family member 3, pseudogene)
- CYRIA (CYFIP related Rac1 interactor A)
- DEPDC7 (DEP domain containing 7)
- DIP2C (DIP2 acetate--CoA ligase C (putative))
- DLEU7 (deleted in lymphocytic leukemia 7)
- DSCR10 (Down syndrome critical region 10)
- DSCR4 (Down syndrome critical region 4)
- DSCR9 (Down syndrome critical region 9)
- ERC2-IT1 (ERC2 intronic transcript 1)
- ERVK-10 (endogenous retrovirus group K member 10)
- FAM215A (family with sequence similarity 215 member A)
- FBXW10B (F-box and WD repeat domain containing 10B)
- FIBIN (fin bud initiation factor homolog)
- FSD1L (fibronectin type III and SPRY domain containing 1 like)
- GABRR3 (gamma-aminobutyric acid type A receptor subunit rho3)
- GAGE1 (G antigen 1)
- GAGE4 (G antigen 4)
- GAGE7 (G antigen 7)
- GAS8-AS1 (GAS8 antisense RNA 1)
- HHIPL1 (HHIP like 1)
- HMGXB3 (HMG-box containing 3)
- HRES1 (HTLV-1 related endogenous sequence (pseudogene))
- ID2B (inhibitor of DNA binding 2B (pseudogene))
- INE1 (inactivation escape 1)
- IQCH (IQ motif containing H)
- KCNQ1DN (KCNQ1 downstream neighbor)
- KHNYN (KH and NYN domain containing)
- KIAA0930 (KIAA0930)
- KRABD3 (KRAB domain containing 3)
- LINC00470 (long independently transcribed non-coding RNA 470)
- LINC00474 (long independently transcribed non-coding RNA 474)
- LRRC34 (leucine rich repeat containing 34)
- MIR1825 (microRNA 1825)
- MIR208B (microRNA 208b)
- MIR518A1 (microRNA 518a-1)
- MIR518B (microRNA 518b)
- MIR518C (microRNA 518c)
- MIR518D (microRNA 518d)
- MIR518E (microRNA 518e)
- MIR518F (microRNA 518f)
- MIR519C (microRNA 519c)
- MIR526A1 (microRNA 526a-1)
- MPPED1 (metallophosphoesterase domain containing 1)
- MUCL3 (mucin like 3)
- NOP9 (NOP9 nucleolar protein)
- NOXRED1 (NADP dependent oxidoreductase domain containing 1)
- NYNRIN (NYN domain and retroviral integrase containing)
- PAPPA-AS1 (PAPPA antisense RNA 1)
- PCNX2 (pecanex 2)
- PIN1P1 (peptidylprolyl cis/trans isomerase, NIMA-interacting 1 pseudogene 1)
- PMS2P3 (PMS1 homolog 2, mismatch repair system component pseudogene 3)
- RIG
- RTL8C (retrotransposon Gag like 8C)
- SAMD12 (sterile alpha motif domain containing 12)
- SH3TC1 (SH3 domain and tetratricopeptide repeats 1)
- SIPA1L2 (signal induced proliferation associated 1 like 2)
- SLC38A12 (solute carrier family 38 member 12)
- SLC67A1-AS (SLC67A1 antisense RNA)
- SLITRK2 (SLIT and NTRK like family member 2)
- SPATA9 (spermatogenesis associated 9)
- TAT (tyrosine aminotransferase)
- TMEM116 (transmembrane protein 116)
- TMEM125 (transmembrane protein 125)
- TMEM132B (transmembrane protein 132B)
- TMEM132C (transmembrane protein 132C)
- TMEM91 (transmembrane protein 91)
- TTC9B (tetratricopeptide repeat domain 9B)
- VWA7 (von Willebrand factor A domain containing 7)
- ZC3H12C (zinc finger CCCH-type containing 12C)
- ZNF862 (zinc finger protein 862)

Complexes and other annotated entities (2):
- Hsa-Mir-105-P2_pre stem-loop: located in, IEA
- Hsa-Mir-105-P1_pre stem-loop: located in, IEA
